# r2 basal plate

Organism: Mus musculus
Source: Enrichr library Allen Brain Atlas
Set type: genes expressed above or below the brain average in a brain structure
Resource: http://www.brain-map.org/

Up-regulated or higher (301):
Abcc2, Acrbp, Adam28, Adamts13, Adamts2, ADH1C, Adipor2, Agpat3, Agr3, Ahnak, Akap8, Ambn, Amtn, Ankrd24, Anln, Antxr2, Anxa4, Ap3s2, Apoh, Armcx6, Asb1, Asb14, Atp5pf, Atp8b1, B3gat3,
Barhl1, Batf, Bckdhb, Bet1, Blmh, C12ORF65, C1qb, Ca13, Cacybp, Cast, Cct8, Cd320, Cd83, Cdca7, Cdh23, Chaf1b, Chrna5, Cish, Clcn5, Cldn1, Comtd1, Coq7, Corin, Crat, Crebzf,
Crip3, Crisp1, Cryba1, Csgalnact2, CSHL1, Cstb, Cyp2e1, D2hgdh, Dbh, Dbx1, Ddt, Ddx47, Det1, Dnajc1, Dnlz, Dtd1, Eef1d, Efs, Elmo1, Elovl1, Emx2, Eral1, Ermp1, Esyt1, Etaa1,
Fa2h, Fam124b, Fam163a, Fam78b, Fam8a1, Fan1, Fancb, Fbp2, Fbxo30, Fgd5, Fgfr4, Fkbp11, Fndc8, Fnta, Frrs1, Fstl1, G6pc2, Gch1, Ggct, Gjb1, Gjd3, Glrb, Gls, Gltpd2, Gmps,
Gphn, Gpr37, Grap, Grhpr, Gstm1, Gtf2a2, Hapln2, Hexd, Ift70b, Impg1, Insl6, Iqcj, Irx2, Itgb5, Itpkc, Kcnj16, Kcnq4, Kctd9, Kdm2b, Kif26a, Krt16, Krt18, Krtcap2, Lck, Lctl,
Lrrc27, Lrrc49, Lrrc69, Lsm5, Lyzl4, Mab21l1, Maob, Mapk15, Mfng, Mkks, Mkrn2, Mnx1, Mrap2, Mrpl21, Pip, Msto1, Msx1, Mtrr, Myo1f, Myo5c, Myom1, Myom3, Napsa, Ndufb5, Nipbl,
Nkain4, Nmb, Nol7, Nox4, Nr1h4, Nsmaf, Nsun4, Ntrk1, Nup42, Nupr1, Nyx, Odf4, Optn, OR2T8, Or4q3, Or56a3, Orai1, Otor, Otp, Ovch2, Ovgp1, P2rx5, P2rx6, Pam16, Parva,
Pcdhb16, Pdgfrl, Pdzk1, Pepd, Pex13, Pex14, Pfkfb2, Pgghg, Pgm3, Phospho2, Pik3r4, Plac1, Plcxd3, Pld1, Plek2, Plekhf2, Plin3, Pou2af3, Ppcs, Ppil3, Prdm9, Prmt3, Prpf40b, Prr11, Prr5,
Prr5l, Prss56, Psmb8, Psmd5, Ptger2, Ptpn7, Pmp22, Rab30, Rassf1, Rassf6, Rbm6, Reg3a, Retsat, Rida, Rassf4, Rln3, Rnase4, Rnf111, Rnf152, Rnf183, Rpgrip1l, Rtn2, S100a9, S100b, Cd36,
Scn3a, Sec24a, Sema3b, Sgo1, Spp1, Sh2d7, Slbp, Slc10a4, Slc16a12, Slc17a2, Slc17a8, Slc18a2, Slc22a3, Slc24a5, Slc27a3, Slc31a1, Slc36a4, Slc38a4, Slc39a14, Slc45a3, Slc5a11, Slc6a2, Slc6a4, Slc6a9, Snx6,
Sostdc1, Sox5, Spag4, Spsb2, Sptlc3, St3gal3, St6galnac2, Stat2, Sv2c, Svopl, Sycp3, TAS2R7, Tbc1d8b, Tbx21, Tbxas1, Tcn2, Tent5d, Tespa1, Tff3, Tinagl1, Tmem129, Tmem165, Tmem207, Tmem63a, Tmprss12,
Tmtc3, Tnfrsf11b, Tonsl, TPD52L3, Tph2, Trim36, Trim59, Trim7, Tssk4, Ttc23l, Ttc9c, Ttf2, Tubb4a, Tubgcp3, Ufc1, Upf2, Usp39, Vav1, Vcam1, Vegfd, Vsx2, Vwa1, Wwp2, Yars1, Zfp263,
Zscan10

Down-regulated or lower (300):
Abhd12b, Acap3, Adra2b, Ajap1, Alpk1, Ankrd39, Anks1b, Ap4s1, Apbb1ip, Ar, Arhgap20, Arhgef7, Arl4a, Atl2, Atp2b1, Atxn1, Bag4, Bahcc1, Bcl11b, Bmp4, Brd2, Brd9, Bsx, C1ORF95, C1qa,
C2cd2l, C4ORF29, C5ORF49, C9ORF131, C9ORF142, Ca11, Ca4, Cacna1g, Calb1, Camk2a, Casp3, Cbll1, Ccdc28b, Ccnc, Cd300c, Cdh2, Cdk5r1, Cebpa, Celf2, Celf3, Cep295nl, Chmp1b, Chrm1, Cnbp, Cnot3,
Cnot8, Cpped1, Cpsf7, Crtc1, Csf3r, Csnk1a1, Ctdspl, Ctnnb1, Ctsa, Ctxn1, Cxadr, Cyp17a1, Dbx2, Dgkh, Hrh2, Dhx32, Dlg2, Dnase2b, Dot1l, Dscaml1, Dusp6, Dusp9, E2f5, Egr1, Egr3,
Eid2b, Eif2ak1, Elmo2, Esyt3, Ets2, Exoc3l2, Fam81a, Fbxl3, Fcgbp, FCGR1A, Fhip1b, Foxg1, Foxl1, Fras1, Frs2, Fstl4, Gabra4, Gabrg3, Gal3st2, Galnt13, Gas7, Gdf1, Gdf6, Gins2, Glce,
Gnb4, Gng10, Gria1, Grk3, Gtf2a1, H2ac4, Hcfc1, Hdhd5, Hes5, HIST1H2BO, Hivep2, Hmg20a, Hrh3, Ifi204, Ift172, Il21r, Il4ra, Inpp5b, Irf5, Itm2c, Iyd, Kalrn, Kcnip2, Kcnj9, Kcnk18,
Kcnmb4, Kctd16, Kdm6a, KIAA2022, Klc3, Klf5, Klf9, Ky, Lgals12, Lhx2, Limd2, LOC728763, Lpcat3, Lrrc2, Luc7l3, Man2a2, Map2k1, Map3k10, Map3k5, Mark3, Mef2a, Mef2c, Mical2, Mier2, Mmd,
Mnt, Mpig6b, Mpzl1, Mtmr3, Mybpc3, Myo9b, Nalcn, Necab1, Nedd4l, Nek11, Neu3, Nfe2, Npy1r, Nqo1, Nr3c1, Nr4a3, OR1I1, Osbpl11, P4ha1, Pcdh8, Pcdha4, Pcdha7, Pcdhb5, Pcdhga1, Pcdhga10,
Pcdhga11, Pcdhga12, Pcdhga8, Pcdhga9, Pcdhgb2, Pcdhgb4, Pcsk2, Pdxp, Pheta2, Phf13, Phf3, Phrf1, Pitx3, Piwil1, Pkdrej, Pmpca, Polq, Polr3h, Ppic, Ppp1r17, Ppp2r2c, Ppp3ca, Prickle2, Prkce, Prkcg,
Prkch, Prrg3, Psmd8, Ptbp1, Ptpn2, Ptprt, Ptprz1, Pum2, Rab5b, Rab5c, Ramp1, Rapgefl1, Rasal3, Rc3h1, Rcan1, Rccd1, Rims2, Cck, Ror2, Rorb, Rsph6a, Rtl3, Rtn4rl1, Sbf2, Serp2,
Sesn3, Sez6l, Sf3b1, Sfpq, Shank3, Sipa1l1, Sirpa, Slc13a1, Slc16a7, Slc30a2, Slc30a7, Slc37a1, SLCO1B3, Snai2, Sorcs2, Spata2l, Sphk2, Sphkap, Sprn, Sra1, Srsf7, St14, St8sia2, Sugp2, Syngap1,
Synpr, Syt10, Syt16, Tac1, Tac2, TAS2R10, Tcf20, Tdrd6, Tfr2, Tiam1, Tmed1, Tmem132d, Tmem59, Tmem64, Tnfaip2, Tnfaip6, Tnfrsf25, Tnik, Tnrc18, Tns3, Traip, Trarg1, Trrap, Ttpal, Txlnb,
Txn2, Uhrf2, Unk, Usp2, Usp27x, Usp28, Usp30, Usp36, Vax1, Vipr1, Wbp11, Wwc2, Xkr4, Yme1l1, Zdhhc17, Zdhhc2, Zer1, Zfand3, Zfp451, Zfp512b, Zfp524, Zfyve21, ZNF3, ZNF43, ZNF729
